CORUM
Organism: Homo sapiens
Source: Enrichr
Each entry lists subunits of a protein complex or assembly.

ITGB3, LAMA4, ITGAV (ITGAV-ITGB3-LAMA4 complex (human))
CCN3, ITGB3, ITGAV (ITGAV-ITGB3-NOV complex (human))
ITGB3, PLPP3, ITGAV (ITGAV-ITGB3-PPAP2b complex (human))
PXN, ITGB3, PTK2B, ITGAV (ITGAV-ITGB3-PXN-PTK2b complex (human))
ITGB3, SLC3A2, ITGAV (ITGAV-ITGB3-SLC3A2 complex (human))
ITGB3, SPP1, ITGAV (ITGAV-ITGB3-SPP1 complex (human))
ITGB3, THBS1, ITGAV (ITGAV-ITGB3-THBS1 complex (human))
ITGB5, ITGAV (ITGAV-ITGB5 complex (human))
ITGB5, ADAM9, ITGAV (ITGAV-ITGB5-ADAM9 complex (human))
ITGB5, ITGAV, CCN1 (ITGAV-ITGB5-CYR61 complex (human))
ITGB5, ICAM4, ITGAV (ITGAV-ITGB5-ICAM4 complex (human))
ITGB5, PLAUR, ITGAV (ITGAV-ITGB5-PLAUR complex (human))
ITGB5, SPP1, ITGAV (ITGAV-ITGB5-SPP1 complex (human))
ITGB6, ITGAV (ITGAV-ITGB6 complex (human))
ITGB6, SPP1, ITGAV (ITGAV-ITGB6-SPP1 complex (human))
TGFB3, ITGB6, ITGAV (ITGAV-ITGB6-TGFB3 complex (human))
TGFB1, MMP14, ITGB8, ITGAV (ITGAV-ITGB8-MMP14-TGFB1 complex (human))
GNA12, P2RY2, ITGAV (ITGAV-P2RY2-GNA12 complex (human))
ITGB1, ITGA9 (ITGB1-ITGA9 complex (human))
NRP1, ITGB1 (ITGB1-NRP1 complex (human))
ITGB3, ITGAV, CD47 (ITGB3-ITGAV-CD47 complex (human))
ITGB3, ITGAV, VTN (ITGB3-ITGAV-VTN complex (human))
ITGB5, ITGAV, VTN (ITGB5-ITGAV-VTN complex (human))
ITGB6, FN1, FYN (ITGB6-FYN-FN1 complex (human))
LCP2, ITK (ITK-SLP-76 complex, anti-TCR stimulated (human))
STAT1, STAT2, IRF9 (Interferon-stimulated gene factor 3 transcription complex ISGF3 (human))
IDH1 (Isocitrate dehydrogenase, cytoplasmic (human))
CLNS1A, PRMT5, SNRPB (JBP1-pICln complex (human))
SMAD3, JUND, SMAD4, FOSB (JUND-FOSB-SMAD3-SMAD4 complex (human))
PCNA, RPA1, KIN (KIN17-PCNA-RPA70 complex (human))
KSR1 (KSR1 homooligomer complex (human))
MAP2K2, KSR1, MAP2K1, BRAF (KSR1-BRAF-MEK complex (human))
MAP2K2, KSR1, MAP2K1, RAF1 (KSR1-RAF1-MEK complex (human))
HSP90AA1, HSP90AB1, TBK1, CDC37, TBKBP1, TRAF2, TANK, AZI2 (Kinase maturation complex 2 (human))
PPP3CA, PRKAR2A, AKAP5 (Kinase-scaffold-phosphatase complex, PKA-AKAP79-CaN (human))
XRCC5, XRCC6 (Ku antigen complex (human))
XRCC5, XRCC6, NAA15 (Ku antigen-NARG1 complex (human))
YY1, XRCC5, XRCC6 (Ku antigen-YY1-alphaMyHC promoter complex (human))
XRCC5, XRCC6, ORC2, ORC3, ORC4, ORC6 (Ku-ORC complex (human))
XRCC5, XRCC6, LOC652522 (Ku70/Ku86/Werner complex (human))
